Organism: Homo sapiens
Source: Enrichr library Rummagene signatures
Set type: gene sets mined from supplementary tables of open-access papers
Resource: https://rummagene.com/

Labelled up (557):
ABCE1, ABCF2, ABCF2-H2BK1, ABL2, ABRAXAS2, ACER3, ACSL4, ACTR2, ADAMTS16, ADAT2, ADO, ADSS2, ADTRP, AEN, AKAP11, AKT2, ALYREF, ANAPC1, ANKRD13A, ANKRD52, ANO6, AOX1, AP1M2, AP2B1, APH1A,
AREL1, ARFIP1, ARHGAP10, ARHGAP29, ARPC4, ASNS, ATF4, ATG12, ATG5, ATP10D, ATP13A3, ATP2B1, ATP9A, AURKB, AXL, B3GNT5, BAG2, BAG5, BASP1, BATF2, BCAT1, BIRC5, BLM, BMAL2, BMI1,
BTBD1, BTBD3, BYSL, BZW1, CAMSAP2, CASP2, CASP3, CAV1, CBX1, CCDC32, CCDC43, CCDC88A, CCIN, CCND1, CCNK, CCNQ, CCT2, CD274, CDC6, CDCA2, CDCA8, CDK17, CDK6, CDV3, CEBPG,
CENPE, CENPN, CENPO, CENPV, CEP89, CGAS, CHAC2, CHORDC1, CHST11, CHST3, CKAP2L, CKAP5, CLDN12, CLIC4, CLSPN, CMSS1, CNN2, CNOT6, CNOT7, COG5, COMMD3-BMI1, CORO1C, CPED1, CRCP, CS,
CSE1L, CSNK2A1, CSNK2A3, CSTF2T, CTNNB1, CTPS1, CXCR4, CYP51A1, DAP3, DAZAP1, DBF4, DCAF1, DCBLD2, DCTPP1, DDAH1, DDIT3, DDX18, DDX21, DDX31, DEPDC1, DGKI, DIPK2A, DNAJB2, DNAJC13, DNAJC7,
DNAJC9, DNMBP, DRAP1, DSG2, DTD2, DTX3L, DUSP7, E2F3, EAF1, EARS2, EBNA1BP2, EIF2AK4, EIF2S3, EIF2S3B, EIF3D, EIF3J, EIF4G2, EIF5A, EIF5AL1, ELAPOR1, ELK3, ELOVL5, EMSY, ENOPH1, EPG5,
ERH, ERI1, ERRFI1, EXOSC2, F3, FAM120A, FAM13B, FAM91A1, FANCB, FANCI, FBXL13, FBXO30, FCF1, FEM1C, FERMT1, FGF5, FIGN, FKBP4, FKTN, FLNB, FOSL1, FOXM1, FOXP1, FRMD6, G0S2,
G3BP1, GART, GAS2L3, GATC, GCLM, GCNT2, GDI2, GFM1, GINS1, GJB3, GJC1, GLIPR1, GLO1, GLRX3, GLTP, GNA13, GNG12, GNL2, GPATCH11, GPATCH4, GPR107, GPR3, GRPEL1, GSTCD, GTPBP8,
H4C1, H4C11, H4C12, H4C13, H4C14, H4C15, H4C16, H4C2, H4C3, H4C4, H4C5, H4C6, H4C8, H4C9, HAUS2, HDAC9, HIPK2, HJURP, HMGA1, HMGA2, HMOX1, HSP90AA1, HSP90AA4P, HSPD1, HTR1D,
HYCC1, IDE, IDS, IFRD1, IFRD2, IGF2BP3, IKZF5, IL1RAPL1, IL24, IL31RA, IL6ST, IMP4, INPP5A, INTS9, IPO11, IPO7, IPO8, ITPK1, JPT1, KDM4A, KIF14, KIF1B, KIF21A, KIF3B, KLHDC10,
KMT5A, KPNA4, KPNA6, KPNB1, KRAS, LBR, LCLAT1, LETM2, LIMS1, LIN7C, LMAN1, LMNB1, LMTK2, LONRF3, LPAR1, LPXN, LYSMD3, MAK16, MALL, MAP2K3, MAP6D1, MAP7D3, MAPK8, MAPRE1, MBNL1,
MBOAT2, MCFD2, MDFIC, MED1, MET, METTL2A, METTL2B, METTL8, MFHAS1, MGLL, MICAL2, MIDN, MKI67, MKRN2, MLLT1, MPP4, MRTO4, MT1X, MT2A, MTCL2, MTHFD2, MTMR1, MTPN, MTREX, MTX3,
MYADM, MYO10, NAA15, NAA30, NAA50, NACC1, NAGS, NAPRT, NARS1, NAV3, NCAPG, NDUFAF2, NECTIN1, NEMP1, NEMP2, NEXN, NFATC2, NIFK, NIP7, NIPA1, NOB1, NOC3L, NOTCH2, NQO1, NR1D2,
NRAS, NRP1, NSMAF, NT5E, NUCKS1, NUDC, NUFIP2, OBI1, ODC1, OGFOD1, OGFRL1, ORC6, OSGIN2, OTUD6B, PA2G4, PAFAH1B2, PAICS, PAK1IP1, PAK2, PAN3, PAPOLA, PAQR3, PCDHGA10, PCYT1A, PDAP1,
PEA15, PFDN2, PGAM5, PIK3CD, PIP4K2A, PITPNB, PLD6, PLEK2, PLEKHF2, PLK1, PM20D2, PMEPA1, PNO1, POLE3, POLR1B, POLR1E, POLR1G, POLR2D, POLR3G, POM121, POM121B, POM121C, POU6F1, PPAT, PPIF,
PRKACB, PRKAR2A, PRMT3, PRNP, PRPS1, PRR11, PRRC2C, PSAT1, PSEN1, PSMC1, PSMD13, PSPH, PSTPIP2, PTBP1, PTDSS1, PTP4A2, PTPN11, PUM3, PURA, PUS7L, QPCTL, QTRT2, RAB21, RAB2B, RAB3GAP1,
RAB5C, RAB8B, RABEP1, RACGAP1, RAD18, RAD23B, RAI14, RALA, RALB, RANBP1, RAP2A, RAP2B, RBM24, RBMS2, RBPJ, RFWD3, RHOC, RIC1, RIMOC1, RIMS2, RIOK3, RIOX2, RNF115, RNF185, RPL32,
RPL7L1, RPL8, RPS29, RRP15, RRS1, RSL1D1, RUBCN, RUVBL1, SACS, SCAMP5, SCML2, SEC63, SEH1L, SEMA3E, SEMA7A, SEPTIN11, SERBP1, SERPINB2, SERPINB8, SERPINE1, SERTAD2, SET, SETSIP, SFN, SFXN3,
SGO2, SHCBP1, SHMT2, SHOC2, SIX4, SKA3, SKP2, SLC1A5, SLC25A30, SLC35F2, SLC35F3, SLC36A1, SLC38A1, SLC5A6, SLC7A11, SLF1, SMAGP, SMC4, SOAT1, SPDL1, SPX, SRFBP1, SRGAP1, SRPK1, SRPRB,
SRSF1, SRXN1, SSH1, SSR3, STAMBPL1, STARD7, STIP1, STK4, SUN3, SYNCRIP, SZRD1, TAB2, TAF13, TARS1, TBCE, TBL1XR1, TCF7L2, TDRP, TENT4B, TIPARP, TMEM64, TMEM97, TNFRSF12A, TNPO3, TOMM34,
TPD52L2, TPM3, TPM4, TPP2, TPX2, TRA2B, TRAPPC6B, TRIM16, TRIM16L, TRMT2B, TRPM2, TSPAN12, TSR1, TTL, TUBA1C, TUBA4A, TXNRD1, UAP1, UBA6, UBE2E1, UBE2I, UBE2L3, UBE2L5, UBIAD1, UBR4,
UBXN2B, UCK2, UFM1, UNC13B, USP46, UTP15, VASP, VCF1, VKORC1L1, VMA21, WDCP, WDR3, WDR36, WDR43, WDR44, WDR77, XPO6, YARS1, YRDC, YWHAG, ZBTB44, ZDHHC20, ZEB1, ZFP91, ZMPSTE24,
ZNF146, ZNF24, ZNF438, ZNF473, ZNF532, ZNF664, ZSCAN12

Set: PMC6563615-NIHMS1526527-supplement-dataset 1.xlsx-Sheet1-migratory MDAMB231 Up
Study: PMC6563615
